# lipoprotein lipase activity

Organism: Homo sapiens
Source: Harmonizome dataset GO Molecular Function Annotations 2023
Set type: molecular function
Association: gene-molecular function associations from curated gene annotations
Measurement: association by literature curation

Catalysis of the reaction: triacylglycerol + H2O = diacylglycerol + a carboxylate, where the triacylglycerol is part of a lipoprotein. (Gene Ontology, GO_0004465)

Genes (7):
DAGLA, LCP1, LIPK, LIPM, LIPN, PNPLA2, PNPLA3

Link: http://amigo.geneontology.org/amigo/term/GO:0004465
